GO term: high-affinity lysine transmembrane transporter activity
Species: Bos taurus
Database: Gene Ontology annotations
Description: Enables the transfer of lysine from one side of a membrane to the other. In high-affinity transport the transporter is able to bind the solute even if it is only present at very low concentrations.
Identifier: GO:0005292
Synonyms: high affinity lysine transmembrane transporter activity
Parent terms: is a high-affinity basic amino acid transmembrane transporter activity; is a L-lysine transmembrane transporter activity
Aspect: molecular function
Evidence codes: IBA biological aspect of ancestor; IEA electronic annotation; ISS sequence or structural similarity

Genes annotated directly (1):
- SLC25A29 (solute carrier family 25 member 29): enables, ISS; IBA; IEA
